Organism: Rattus norvegicus
Source: Gene Ontology annotations
Aspect: cellular component
Evidence codes: IBA biological aspect of ancestor; IEA electronic annotation; ISO sequence orthology

Genes annotated directly (7):
- AC109737.1: part of, IBA
- Cd247 (Cd247 molecule): part of, IBA; ISO
- Cd3d (CD3 delta subunit of T-cell receptor complex): part of, IBA; IEA; ISO
- Cd3e (CD3 epsilon subunit of T-cell receptor complex): part of, IBA; IEA; ISO
- Cd3g (CD3 gamma subunit of T-cell receptor complex): part of, IBA; IEA; ISO
- Igkc (Immunoglobulin kappa constant region): part of, IBA
- Ptpn6 (protein tyrosine phosphatase, non-receptor type 6): part of, ISO

GO term: alpha-beta T cell receptor complex
A T cell receptor complex in which the TCR heterodimer comprises alpha and beta chains, associated with the CD3 complex; recognizes a complex consisting of an antigen-derived peptide bound to a class I or class II MHC protein.
Identifier: GO:0042105
Synonyms: alpha-beta T lymphocyte receptor complex; alpha-beta T-cell receptor complex; alpha-beta T-lymphocyte receptor complex; alpha-beta TCR complex
Parent terms: is a T cell receptor complex
